carbocysteine
Homo sapiens, DSigDB

Evidence: text mining of abstracts

Genes named with it (1):
- ARCN1 (archain 1 coat protein complex I subunit delta): PMID 22349417, 20807377, 20847042, 22073579, 22652647, 22687728
